# AMP metabolic process

Organism: Sus scrofa
Source: Gene Ontology annotations
Aspect: biological process
Evidence codes: IBA biological aspect of ancestor; IEA electronic annotation

The chemical reactions and pathways involving AMP, adenosine monophosphate.

Genes annotated directly (5):
- AK1 (adenylate kinase 1): involved in, IEA
- AK2 (adenylate kinase 2): involved in, IEA
- AK3 (adenylate kinase 3): involved in, IBA; IEA
- AMPD2 (adenosine monophosphate deaminase 2): involved in, IBA
- AMPD3 (adenosine monophosphate deaminase 3): involved in, IBA

Further genes annotated to more specific terms (15):
- ADSS2 (adenylosuccinate synthase 2)
- NT5E (5'-nucleotidase ecto)
- ADSL (adenylosuccinate lyase)
- NUDT2 (nudix hydrolase 2)
- URAD (ureidoimidazoline (2-oxo-4-hydroxy-4-carboxy-5-) decarboxylase)
- ATIC (5-aminoimidazole-4-carboxamide ribonucleotide formyltransferase/IMP cyclohydrolase)
- NT5C1A (5'-nucleotidase, cytosolic IA)
- GART (phosphoribosylglycinamide formyltransferase, phosphoribosylglycinamide synthetase, phosphoribosylaminoimidazole synthetase)
- ADA (adenosine deaminase)
- ADK (adenosine kinase)
- APRT (adenine phosphoribosyltransferase)
- PPAT (phosphoribosyl pyrophosphate amidotransferase)
- XDH (xanthine dehydrogenase)
- NT5C1B (5'-nucleotidase, cytosolic IB)
- ADSS1 (adenylosuccinate synthase 1)

Identifier: GO:0046033
Synonyms: AMP metabolism
Parent terms: is a purine ribonucleotide metabolic process; is a purine ribonucleoside monophosphate metabolic process
Child terms with annotated genes: AMP biosynthetic process (10); AMP catabolic process (6)
